Organism: Danio rerio
Source: Alliance of Genome Resources curated wild-type expression
Aspect: zebrafish anatomy

Genes expressed here (2):
- cdh17 (cadherin 17, LI cadherin (liver-intestine)): (Larval:Day 4, immunohistochemistry) PMID:23858445
- cldn3c (claudin 3c): (Pharyngula:Prim-5, immunohistochemistry) PMID:31887432

Structure: kidney epithelial cell
An epithelial cell of the kidney.
Identifier: ZFA:0009374
Parent terms: is a epithelial cell; is a kidney cell
